Organism: Homo sapiens
Source: Harmonizome dataset CCLE Cell Line Gene Mutation Profiles
Set type: cell line
Association: gene-cell line associations by mutation of gene in cell line
Measurement: gene mutation by hybrid capture sequencing

Genes (100):
- ADAM17 (ADAM metallopeptidase domain 17)
- ADAM28 (ADAM metallopeptidase domain 28)
- ADGRG4 (adhesion G protein-coupled receptor G4)
- AFDN (afadin, adherens junction formation factor)
- AKAP12 (A-kinase anchoring protein 12)
- AKAP9 (A-kinase anchoring protein 9)
- ALPK2 (alpha kinase 2)
- ARAF (A-Raf proto-oncogene, serine/threonine kinase)
- ARHGAP29 (Rho GTPase activating protein 29)
- ASPH (aspartate beta-hydroxylase)
- ATF2 (activating transcription factor 2)
- ATM (ATM serine/threonine kinase)
- BCR (BCR activator of RhoGEF and GTPase)
- BLK (BLK proto-oncogene, Src family tyrosine kinase)
- BMP4 (bone morphogenetic protein 4)
- CACNA1F (calcium voltage-gated channel subunit alpha1 F)
- CACNB2 (calcium voltage-gated channel auxiliary subunit beta 2)
- CCR4 (C-C motif chemokine receptor 4)
- CDK11B (cyclin dependent kinase 11B)
- CHD1 (chromodomain helicase DNA binding protein 1)
- CNTN6 (contactin 6)
- CNTRL (centriolin)
- CRP (C-reactive protein)
- CSMD3 (CUB and Sushi multiple domains 3)
- CSNK1G3 (casein kinase 1 gamma 3)
- CUBN (cubilin)
- CYP1B1 (cytochrome P450 family 1 subfamily B member 1)
- DAB1 (DAB adaptor protein 1)
- DCLK3 (doublecortin like kinase 3)
- DLC1 (DLC1 Rho GTPase activating protein)
- DRD2 (dopamine receptor D2)
- DST (dystonin)
- EDN1 (endothelin 1)
- EIF2AK2 (eukaryotic translation initiation factor 2 alpha kinase 2)
- EIF3A (eukaryotic translation initiation factor 3 subunit A)
- EPHA6 (EPH receptor A6)
- ETV1 (ETS variant transcription factor 1)
- FBN1 (fibrillin 1)
- FBN2 (fibrillin 2)
- FLT3 (fms related receptor tyrosine kinase 3)
- FLT4 (fms related receptor tyrosine kinase 4)
- GOLGA5 (golgin A5)
- GPC3 (glypican 3)
- GRIA3 (glutamate ionotropic receptor AMPA type subunit 3)
- GRK1 (G protein-coupled receptor kinase 1)
- HLF (HLF transcription factor, PAR bZIP family member)
- ILK (integrin linked kinase)
- ITPR1 (inositol 1,4,5-trisphosphate receptor type 1)
- ITPR2 (inositol 1,4,5-trisphosphate receptor type 2)
- KAT6B (lysine acetyltransferase 6B)
- LAMA1 (laminin subunit alpha 1)
- LRRC7 (leucine rich repeat containing 7)
- MAML3 (mastermind like transcriptional coactivator 3)
- MAP3K1 (mitogen-activated protein kinase kinase kinase 1)
- MAP3K6 (mitogen-activated protein kinase kinase kinase 6)
- MED13L (mediator complex subunit 13L)
- MTUS2 (microtubule associated scaffold protein 2)
- MYH10 (myosin heavy chain 10)
- NACA (nascent polypeptide associated complex subunit alpha)
- NAV3 (neuron navigator 3)
- NCAM1 (neural cell adhesion molecule 1)
- NEDD9 (neural precursor cell expressed, developmentally down-regulated 9)
- NF1 (neurofibromin 1)
- NLRP10 (NLR family pyrin domain containing 10)
- NPR1 (natriuretic peptide receptor 1)
- NR1H2 (nuclear receptor subfamily 1 group H member 2)
- NRK (Nik related kinase)
- NUMA1 (nuclear mitotic apparatus protein 1)
- PAX3 (paired box 3)
- PDE4DIP (phosphodiesterase 4D interacting protein)
- PGR (progesterone receptor)
- PICALM (phosphatidylinositol binding clathrin assembly protein)
- PIK3R4 (phosphoinositide-3-kinase regulatory subunit 4)
- PPM1E (protein phosphatase, Mg2+/Mn2+ dependent 1E)
- PRKCA (protein kinase C alpha)
- PRKDC (protein kinase, DNA-activated, catalytic subunit)
- PTCH2 (patched 2)
- PTPRD (protein tyrosine phosphatase receptor type D)
- RANBP17 (RAN binding protein 17)
- RAP1GDS1 (Rap1 GTPase-GDP dissociation stimulator 1)
- RAPGEF2 (Rap guanine nucleotide exchange factor 2)
- RECQL4 (RecQ like helicase 4)
- RIPK2 (receptor interacting serine/threonine kinase 2)
- RNASEL (ribonuclease L)
- ROCK1 (Rho associated coiled-coil containing protein kinase 1)
- RPS6KA5 (ribosomal protein S6 kinase A5)
- SBK1 (SH3 domain binding kinase 1)
- SMC2 (structural maintenance of chromosomes 2)
- STK31 (serine/threonine kinase 31)
- TBK1 (TANK binding kinase 1)
- TEX14 (testis expressed 14, intercellular bridge forming factor)
- TGFB2 (transforming growth factor beta 2)
- TMPRSS2 (transmembrane serine protease 2)
- TOP2B (DNA topoisomerase II beta)
- TP53 (tumor protein p53)
- TRIO (trio Rho guanine nucleotide exchange factor)
- TSSK4 (testis specific serine kinase 4)
- TTN (titin)
- UNC13C (unc-13 homolog C)
- VEGFC (vascular endothelial growth factor C)

Set: HCC1438
cell line derived from lung (Cancer Cell Line Encyclopedia)
